# Leydig cell tumor

Organism: Rattus norvegicus
Source: Alliance of Genome Resources disease annotations
Evidence codes: IEA electronic annotation; IEP expression pattern

A sex cord-gonadal stromal tumor that secretes testosterone characterized by excessive proliferation of Leydig cells located in ovary or testicle.

Associated genes (10):
- Cga (glycoprotein hormones, alpha polypeptide): marker via orthology, IEA based on CGA (Hsa)
- Esr1 (estrogen receptor 1): marker via orthology, IEA based on ESR1 (Hsa)
- Flt1 (Fms related receptor tyrosine kinase 1): marker via orthology, IEA based on FLT1 (Hsa)
- Inha (inhibin subunit alpha): marker, IEP PMID:11545298
- Lhcgr (luteinizing hormone/choriogonadotropin receptor): implicated via orthology, IEA based on LHCGR (Hsa)
- Pdgfa (platelet derived growth factor subunit A): marker via orthology, IEA based on PDGFA (Hsa)
- Pdgfb (platelet derived growth factor subunit B): marker via orthology, IEA based on PDGFB (Hsa)
- Pdgfra (platelet derived growth factor receptor alpha): marker via orthology, IEA based on PDGFRA (Hsa)
- Pdgfrb (platelet derived growth factor receptor beta): marker via orthology, IEA based on PDGFRB (Hsa)
- Prmt5 (protein arginine methyltransferase 5): marker via orthology, IEA based on PRMT5 (Hsa)

Identifier: DOID:2696
Synonyms: interstitial cell tumor; interstitial cell tumors; Leydig cell neoplasm
Parent terms: is a sex cord-gonadal stromal tumor
